# touch receptor cell morphology variant WBPhenotype:0001676

Organism: Caenorhabditis elegans
Source: WormEnrichr library Phenotypes WormBase 2018
Set type: genes associated with a phenotype

Genes (10):
- daf-16 (Forkhead box protein O)
- daf-2 (Insulin-like receptor subunit beta;Protein kinase domain-containing protein;receptor protein-tyrosine kinase)
- hsf-1 (Heat shock transcription factor hsf-1)
- mec-1 (BPTI/Kunitz inhibitor domain-containing protein;CRE-MEC-1 protein;Papilin)
- mec-12 (Detyrosinated tubulin alpha-3 chain)
- mec-15 (F-box/WD repeat-containing protein mec-15)
- mec-3 (Mechanosensory protein 3)
- mec-7 (Tubulin beta-1 chain)
- R13H8.3 (ncRNA)
- R13H8.5 (ncRNA)
